trigeminal nerve structural organization
Homo sapiens, Harmonizome dataset GO Biological Process Annotations 2023

The process that contributes to the act of creating the structural organization of the oculomotor nerve. This process pertains to the physical shaping of a rudimentary structure. The trigeminal nerve is composed of three large branches. They are the ophthalmic (V1, sensory), maxillary (V2, sensory) and mandibular (V3, motor and sensory) branches. The sensory ophthalmic branch travels through the superior orbital fissure and passes through the orbit to reach the skin of the forehead and top of the head. The maxillary nerve contains sensory branches that reach the pterygopalatine fossa via the inferior orbital fissure (face, cheek and upper teeth) and pterygopalatine canal (soft and hard palate, nasal cavity and pharynx). The motor part of the mandibular branch is distributed to the muscles of mastication, the mylohyoid muscle and the anterior belly of the digastric. The mandibular nerve also innervates the tensor veli palatini and tensor tympani muscles. The sensory part of the mandibular nerve is composed of branches that carry general sensory information from the mucous membranes of the mouth and cheek, anterior two-thirds of the tongue, lower teeth, skin of the lower jaw, side of the head and scalp and meninges of the anterior and middle cranial fossae. (Gene Ontology, GO_0021637)

Link: http://amigo.geneontology.org/amigo/term/GO_0021637
Set type: biological process
Association: gene-biological process associations from curated gene annotations
Measurement: association by literature curation

Genes (1):
PLXNA3
